Organism: Homo sapiens
Source: Harmonizome dataset GeneRIF Biological Term Annotations
Set type: biological term
Association: gene-biological term associations from literature-supported statements describing functions of genes
Measurement: association by literature curation

Genes (25):
ABCB1 ACTN4 AIFM1 ALOX12B CDKN1A EGFR ENDOG FGF2 FLG GPX4 GRPR IRS4 KCNN4 MAPK1 MAPK8 MMP7 PTGS2 PTHLH PTK6 RPS6KA5 SORBS3 STIM1 TERT TP53 VEGFA

Set: epidermoid
